Organism: Homo sapiens
Source: DGIdb

Targets (7):
- APOE (apolipoprotein E): NCI
- CYP27B1 (cytochrome P450 family 27 subfamily B member 1): NCI
- KLK3 (kallikrein related peptidase 3): NCI
- LDLR (low density lipoprotein receptor): NCI
- NOS1 (nitric oxide synthase 1): NCI
- PTH (parathyroid hormone): NCI
- RARA (retinoic acid receptor alpha): NCI

Compound: SOY PROTEIN ISOLATE
